# attachment of GPI anchor to protein

Organism: Nakaseomyces glabratus CBS 138
Source: Gene Ontology annotations
Aspect: biological process
Evidence codes: IEA electronic annotation

A transamidation reaction that results in the cleavage of the polypeptide chain and the concomitant transfer of the GPI anchor to the newly formed carboxy-terminal amino acid of the anchored protein. The cleaved C-terminal contains the C-terminal GPI signal sequence of the newly synthesized polypeptide chain.

Genes annotated directly (1):
- CAGL0H00220g: acts upstream of or within, IEA

Identifier: GO:0016255
Parent terms: is a protein maturation; part of GPI anchored protein biosynthesis
